Disease: pontocerebellar hypoplasia, type 13
Species: Homo sapiens
Database: GenCC gene-disease validity submissions
Identifier: MONDO:0032831

Genes (2):
- VPS51 (VPS51 subunit of GARP complex): limited (autosomal recessive, Ambry Genetics); limited (unknown, Labcorp Genetics (formerly Invitae)) PMID:30624672 PMID:31207318; moderate (autosomal recessive, PanelApp Australia) PMID:30624672 PMID:31207318
- VPS53 (VPS53 subunit of GARP complex): strong (autosomal recessive, Labcorp Genetics (formerly Invitae)) PMID:201512 PMID:277470
